decreased forebrain size
Mus musculus, Mouse Genome Informatics, Mammalian Phenotype annotations of single-gene genotypes

size reduction or truncation of the anterior of the three primary divisions of the developing chordate brain or the corresponding part of the adult brain (in vertebrates, includes especially the cerebral hemispheres, the thalamus, and the hypothalamus and especially in higher vertebrates is the main control center for sensory and associative information processing, visceral functions, and voluntary motor functions)

Identifier: MP:0012138
Synonyms: decreased prosencephalon size; reduced forebrain size; reduced prosencephalon size; small forebrain; small prosencephalon; truncated forebrain
Parent terms: is a decreased brain size; is a abnormal forebrain size
Child terms with annotated genes: forebrain hypoplasia (24); decreased forebrain volume (2)

Genes whose perturbation gives this phenotype (24):
- Kif20b (kinesin family member 20B): Kif20b<magoo>/Kif20b<magoo> PMID:24173802; Kif20b<33cex>/Kif20b<magoo> PMID:24173802
- Sf3b4 (splicing factor 3b, subunit 4): Sf3b4<em1Mce>/Sf3b4<+> PMID:31900962
- Pogz (pogo transposable element with ZNF domain): Pogz<em1Tnkw>/Pogz<+> PMID:32103003
- Tcf7l1 (transcription factor 7 like 1 (T cell specific, HMG box)): Tcf7l1<tm2Efu>/Tcf7l1<tm2Efu> PMID:14668413
- 31bex: 31bex/31bex PMID:15755804
- Hesx1 (homeobox gene expressed in ES cells): Hesx1<tm1Icar>/Hesx1<tm1Icar> PMID:17360769; Hesx1<tm3Jpmb>/Hesx1<tm3Jpmb> PMID:19093031
- Akap13 (A kinase anchor protein 13): Akap13<tm1Segj>/Akap13<tm1Segj> PMID:20139090
- Dync2li1 (dynein cytoplasmic 2 light intermediate chain 1): Dync2li1<tm1Aar>/Dync2li1<tm1Aar> PMID:15371312
- Cripto (cripto, EGF-CFC family member): Cripto<tm1Mms>/Cripto<tm2Mms> PMID:16291788; Cripto<tm2Mms>/Cripto<tm2.1Mms> PMID:16291788
- Lias (lipoic acid synthetase): Lias<nehe>/Lias<nehe> PMID:15755804
- Pak1ip1 (PAK1 interacting protein 1): Pak1ip1<mray>/Pak1ip1<mray> PMID:23935987
- Six3 (sine oculis-related homeobox 3): Six3<tm1Gco>/Six3<tm1Gco> PMID:12569128; Six3<tm2.1Gco>/Six3<tm2.1Gco> PMID:17066077
- Steep1 (STING1 ER exit protein 1): Steep1<Gt(RRG250)Byg>/Y
- Otx2 (orthodenticle homeobox 2): Otx2<tm2Asim>/Otx2<tm2Asim> PMID:11532921
- Tmem67 (transmembrane protein 67): Tmem67<tm1Dgen>/Tmem67<tm1Dgen> PMID:23283079
- Pdpk1 (3-phosphoinositide dependent protein kinase 1): Pdpk1<tm1Ejm>/Pdpk1<tm1Ejm> PMID:15116068; Pdpk1<tm2Ejm>/Pdpk1<tm2Ejm> PMID:15116068
- Dkk1 (dickkopf WNT signaling pathway inhibitor 1): Dkk1<tm1Lmgd>/Dkk1<tm1Lmgd> PMID:11702953
- Cep63 (centrosomal protein 63): Cep63<Gt(EUCE0251h11)Hmgu>/Cep63<Gt(EUCE0251h11)Hmgu> PMID:26158450
- Cnbp (cellular nucleic acid binding protein): Cnbp<m1Hrb>/Cnbp<m1Hrb> PMID:12588852
- Magoh (mago homolog, exon junction complex core component): Magoh<Mos2>/Magoh<+> PMID:27780844
- Csnk2a1 (casein kinase 2, alpha 1 polypeptide): Csnk2a1<tm1Dcs>/Csnk2a1<tm1Dcs> PMID:17954558
- 7a6ex: 7a6ex/7a6ex PMID:15755804
- Hhex (hematopoietically expressed homeobox): Hhex<tm1Cwb>/Hhex<tm1Cwb> PMID:15459110; Hhex<tm1Rbe>/Hhex<tm1Rbe> PMID:10804184
- Vax1 (ventral anterior homeobox 1): Vax1<tm1Pgr>/Vax1<tm1Pgr> PMID:28771384

Further genes annotated to more specific terms (23):
Arid1a, Arnt, Axin1, Ccnf, Ctnnb1, Cycs, Erf, Foxg1, Hsd17b7, Hspa5, Lhx2, Lrp6, Mboat7, Mtor, Nr2e1, Pgap1, Phgdh, Pign, Ppil1, Setd2, Ttc21b, Tulp3, Xpnpep1
